# mitochondrial envelope (GO:0005740)

Organism: Mus musculus
Source: miEAA, GO Annotations indirect mature

microRNAs (16):
- mmu-miR-466f-3p
- mmu-miR-30e-5p
- mmu-miR-23a-3p
- mmu-miR-466i-3p
- mmu-miR-15a-5p
- mmu-miR-124-3p
- mmu-miR-27a-3p
- mmu-miR-342-3p
- mmu-miR-29b-3p
- mmu-miR-425-5p
- mmu-miR-362-3p
- mmu-miR-329-3p
- mmu-miR-466m-3p
- mmu-miR-466o-3p
- mmu-miR-24-3p
- mmu-miR-377-3p
